# monoatomic cation transport

Organism: Sus scrofa
Source: Gene Ontology annotations
Aspect: biological process
Further genes annotated only to more specific terms: 617
Evidence codes: IBA biological aspect of ancestor; IEA electronic annotation

The directed movement of a monoatomic cation, into, out of or within a cell, or between cells, by means of some agent such as a transporter or pore. Monatomic cations (also called simple cations) are positively charged ions consisting of exactly one atom.

Genes annotated directly (3):
- PANX1 (pannexin 1): involved in, IEA; IBA
- PANX2 (pannexin 2): involved in, IEA; IBA
- PANX3 (pannexin 3): involved in, IEA; IBA

Genes annotated directly: involved in, IEA (36):
- SLC9C1 (solute carrier family 9 member C1)
- HCN4 (hyperpolarization activated cyclic nucleotide gated potassium channel 4)
- SLC30A9 (solute carrier family 30 member 9)
- SLC30A8 (solute carrier family 30 member 8)
- CHRNB1 (cholinergic receptor nicotinic beta 1 subunit)
- SLC30A10 (solute carrier family 30 member 10)
- SLC30A2 (solute carrier family 30 member 2)
- SLC9B1 (solute carrier family 9 member B1)
- SLC9A9 (solute carrier family 9 member A9)
- CNGB3 (cyclic nucleotide gated channel subunit beta 3)
- SLC41A1 (solute carrier family 41 member 1)
- SLC9A6 (solute carrier family 9 member A6)
- SLC41A2 (solute carrier family 41 member 2)
- SLC9A2 (solute carrier family 9 member A2)
- TMEM63C (transmembrane protein 63C)
- ATP7A (ATPase copper transporting alpha)
- SLC30A6 (solute carrier family 30 member 6)
- SLC9A7 (solute carrier family 9 member A7)
- SLC9A5 (solute carrier family 9 member A5)
- SLC9A1 (solute carrier family 9 member A1)
- CALHM1 (calcium homeostasis modulator 1)
- SLC9A4 (solute carrier family 9 member A4)
- SLC41A3 (solute carrier family 41 member 3)
- SLC9B2 (solute carrier family 9 member B2)
- GRIN1 (glutamate ionotropic receptor NMDA type subunit 1)
- SLC30A4 (solute carrier family 30 member 4)
- CNGA3 (cyclic nucleotide gated channel subunit alpha 3)
- SLC9A8 (solute carrier family 9 member A8)
- SLC9A3 (solute carrier family 9 member A3)
- SLC9D1 (solute carrier family 9 member D1)
- ATP7B (ATPase copper transporting beta)
- SLC30A7 (solute carrier family 30 member 7)
- SLC30A3 (solute carrier family 30 member 3)
- SLC30A5 (solute carrier family 30 member 5)
- PKD2L1 (polycystin 2 like 1, transient receptor potential cation channel)
- SLC30A1 (solute carrier family 30 member 1)

Identifier: GO:0006812
Parent terms: is a monoatomic ion transport
Child terms with annotated genes: metal ion transport (524); monoatomic cation transmembrane transport (577)
